microRNA set: ENTPD7
Species: Homo sapiens
Database: miEAA, miRTarBase mature

microRNAs (54):
hsa-miR-6771-5p, hsa-miR-4761-3p, hsa-miR-215-5p, hsa-miR-4728-5p, hsa-miR-15b-5p, hsa-miR-149-3p, hsa-miR-4739, hsa-miR-106b-5p, hsa-miR-519d-3p, hsa-miR-6754-5p, hsa-miR-6127, hsa-miR-17-5p, hsa-miR-4779, hsa-miR-6130, hsa-miR-6797-5p, hsa-miR-6129, hsa-miR-3646, hsa-miR-2278, hsa-miR-3616-3p, hsa-miR-4684-5p, hsa-miR-1321, hsa-miR-6760-5p, hsa-miR-942-5p, hsa-miR-3928-5p, hsa-miR-195-5p,
hsa-miR-3662, hsa-miR-20b-5p, hsa-miR-4510, hsa-miR-185-5p, hsa-miR-15a-5p, hsa-miR-4690-5p, hsa-miR-4732-5p, hsa-miR-6785-5p, hsa-miR-6758-5p, hsa-miR-127-5p, hsa-miR-6856-5p, hsa-miR-100-3p, hsa-miR-1249-5p, hsa-miR-4756-5p, hsa-miR-16-5p, hsa-miR-93-5p, hsa-miR-6806-3p, hsa-miR-26b-5p, hsa-miR-8085, hsa-miR-6883-5p, hsa-miR-4270, hsa-miR-4644, hsa-miR-4441, hsa-miR-20a-5p, hsa-miR-192-5p,
hsa-miR-6133, hsa-miR-4306, hsa-miR-6510-5p, hsa-miR-6731-5p
